Organism: Candida tropicalis MYA-3404
Source: Gene Ontology annotations
Aspect: molecular function
Evidence codes: IEA electronic annotation

Genes annotated directly (2):
- CCH1 (Cch1p): enables, IEA
- MID1 (Mid1p): enables, IEA

GO term: calcium channel activity
Enables the energy-independent facilitated diffusion of a calcium ion through a transmembrane aqueous pore or channel.
Identifier: GO:0005262
Parent terms: is a monoatomic cation channel activity; is a calcium ion transmembrane transporter activity
